GO term: hypoxanthine metabolic process
Species: Xenopus tropicalis
Database: Gene Ontology annotations
Description: The chemical reactions and pathways involving hypoxanthine, 6-hydroxy purine, an intermediate in the degradation of adenylate. Its ribonucleoside is known as inosine and its ribonucleotide as inosinate.
Identifier: GO:0046100
Synonyms: hypoxanthine metabolism
Parent terms: is a purine nucleobase metabolic process
Child terms with annotated genes: hypoxanthine biosynthetic process (2)
Aspect: biological process
Evidence codes: IBA biological aspect of ancestor

Genes annotated directly (1):
- hprt1 (hypoxanthine phosphoribosyltransferase 1): involved in, IBA

Further genes annotated to more specific terms (2):
- ada.2 (adenosine deaminase, gene 2)
- ada (adenosine deaminase)
